Set: becn1
Species: Danio rerio
Database: FishEnrichr library GO Biological Process 2018
Set type: genes annotated to a Gene Ontology biological process

Genes (38):
ablim1b, atg14, atg4a, atg4b, atp6v0d1, cby1, cdc14aa, cdc14b, cep120, cep131, cobl, cplane2, daw1, dnah6, dync2h1, ezrb, gabarapl2, ift80, lect2.1, lmod3, LOC100005038, pik3c3, poc1b, rab23, sept2,
septin3, septin6, septin9a, septin9b, si:dkey-224e22, tmem231, wipi1, wipi2, zgc:171695, zgc:195077, zgc:63587, zgc:77752, znf703
